Organism: Homo sapiens
Source: Enrichr library BioPlex 2017
Set type: proteins that physically interact with the named protein or belong to its complex
Resource: http://bioplex.hms.harvard.edu/

Genes (15):
ATF7IP BCOR C1QBP CREB1 GTF3C2 LRIF1 NFYC NSUN2 POU2F1 SAMD11 SETD5 SIAH1 SIAH2 YY1AP1 ZNF593

Gene set: PRR20E
